TGFA (Homo sapiens): relations recorded in curated interaction databases

TGFA interacts with ABCA2 (BioGRID) [PMID 33961781]; ADAM10 (HPRD) [PMID 12590602]; ADAM17 (IntAct/BioGRID/HPRD) [PMID 11823465, 18930083, 25241761]; ADCY9 (BioGRID) [PMID 33961781]; ALG11 (BioGRID) [PMID 33961781]; APPL1 (IntAct) [PMID 15016378]; ARFGAP1 (BioGRID) [PMID 33961781]; ARV1 (BioGRID) [PMID 33961781]; ATP13A1 (BioGRID) [PMID 33961781]; BMPR1A (BioGRID) [PMID 33961781]; CCDC115 (BioGRID) [PMID 33961781]; CCDC51 (BioGRID) [PMID 33961781]; CYP51A1 (BioGRID) [PMID 33961781]; DAGLB (BioGRID) [PMID 33961781]; DCUN1D5 (BioGRID) [PMID 33961781]; DEGS1 (BioGRID) [PMID 33961781]; DHDDS (BioGRID) [PMID 33961781]; DHRS3 (BioGRID) [PMID 33961781]; DHRS7 (BioGRID) [PMID 33961781]; DLG1 (BioGRID) [PMID 18930083]; EEA1 (IntAct) [PMID 15016378]; EGFR (IntAct/DIP/BioGRID/HPRD) [PMID 8663070, 10775655, 12297049, 24658140, 25402006, 28988771 and 1 more]; ELANE (HPRD) [PMID 15245434]; ELAVL1 (BioGRID) [PMID 19322201]; ERBB2 (IntAct/BioGRID/HPRD) [PMID 10918572, 25241761].
TGFA interacts with ERBB4 (HPRD) [PMID 10918572]; FAM131B (BioGRID) [PMID 33961781]; FRMD5 (BioGRID) [PMID 33961781]; GAK (BioGRID) [PMID 33961781]; GLMN (BioGRID) [PMID 33961781]; GNPAT (BioGRID) [PMID 33961781]; GORASP1 (BioGRID/HPRD) [PMID 11739402]; GORASP2 (BioGRID/HPRD) [PMID 11101516, 11739402]; GPD2 (BioGRID) [PMID 33961781]; HCCS (BioGRID) [PMID 33961781]; HMOX2 (BioGRID) [PMID 33961781]; HSDL1 (BioGRID) [PMID 33961781]; IMPACT (BioGRID) [PMID 33961781]; LAPTM4B (BioGRID) [PMID 33961781]; LEPROTL1 (IntAct/BioGRID) [PMID 32296183]; LNPEP (BioGRID) [PMID 33961781]; LRBA (BioGRID) [PMID 33961781]; LSR (BioGRID) [PMID 33961781]; MAGI2 (IntAct/HPRD) [PMID 15652357]; MAGI3 (IntAct/HPRD) [PMID 15652357]; MOSPD2 (BioGRID) [PMID 33961781]; MPZL1 (BioGRID) [PMID 33961781]; MTCH1 (BioGRID) [PMID 33961781]; MTCH2 (BioGRID) [PMID 33961781]; NKD2 (IntAct/DIP/BioGRID/HPRD) [PMID 15064403, 18757723].
TGFA interacts with NLRX1 (BioGRID) [PMID 33961781]; NUP35 (BioGRID) [PMID 33961781]; ORC4 (BioGRID) [PMID 33961781]; PCK1 (BioGRID) [PMID 33961781]; PEX5 (BioGRID) [PMID 33961781]; PI4K2A (BioGRID) [PMID 33961781]; PKMYT1 (BioGRID) [PMID 33961781]; PODXL2 (BioGRID) [PMID 33961781]; PRORP (BioGRID) [PMID 33961781]; PRR11 (BioGRID) [PMID 33961781]; PTPRD (BioGRID) [PMID 33961781]; PTRH2 (BioGRID) [PMID 33961781]; PWP2 (BioGRID) [PMID 33961781]; RAB34 (BioGRID) [PMID 33961781]; RAB5A (BioGRID) [PMID 33961781]; RAB5B (BioGRID) [PMID 33961781]; RAC3 (BioGRID) [PMID 33961781]; RDH11 (BioGRID) [PMID 33961781]; RDH14 (BioGRID) [PMID 33961781]; RETSAT (BioGRID) [PMID 33961781]; RHBDD1 (BioGRID) [PMID 26300397]; RHBDF1 (IntAct/HPRD) [PMID 15965977, 21439629]; SDCBP (BIND/HPRD) [PMID 10230395, 11152476]; SEC23IP (BioGRID) [PMID 33961781]; SGTA (IntAct/BioGRID) [PMID 25416956, 32296183].
TGFA interacts with SLC27A3 (BioGRID) [PMID 33961781]; SLC30A1 (BioGRID) [PMID 33961781]; SNTA1 (BioGRID/HPRD) [PMID 10230395, 15123239]; SPTLC2 (BioGRID) [PMID 33961781]; TBC1D15 (BioGRID) [PMID 33961781]; TMED10 (HPRD) [PMID 11739402]; TMEM214 (BioGRID) [PMID 33961781]; TMEM63B (BioGRID) [PMID 33961781]; TNPO2 (BioGRID) [PMID 33961781]; TNPO3 (BioGRID) [PMID 33961781]; TSPAN15 (BioGRID) [PMID 33961781]; USP33 (BioGRID) [PMID 33961781]; VAMP3 (BioGRID) [PMID 33961781]; XPO5 (BioGRID) [PMID 33961781]; ZDHHC6 (BioGRID) [PMID 33961781].